# Severe global developmental delay

Organism: Homo sapiens
Source: Human Phenotype Ontology gene annotations

A severe delay in the achievement of motor or mental milestones in the domains of development of a child.

Genes with this phenotype in their diseases (271):
- ST3GAL3: developmental and epileptic encephalopathy, 15 (OMIM:615006, 4/4)
- RNASEH2C: Aicardi-Goutieres syndrome 3 (OMIM:610329)
- PTPMT1: neurodevelopmental disorder with ataxia and brain abnormalities (OMIM:621199, 1/6)
- PPP1R21: neurodevelopmental disorder with hypotonia, facial dysmorphism, and brain abnormalities (OMIM:619383, 5/5)
- PEX10: peroxisome biogenesis disorder 6A (Zellweger) (OMIM:614870); Neonatal adrenoleukodystrophy (ORPHA:44, very frequent)
- WDR62: microcephaly 2, primary, autosomal recessive, with or without cortical malformations (OMIM:604317, 1/9)
- MAP2K2: cardiofaciocutaneous syndrome 1 (OMIM:115150, 1/1)
- EMG1: Bowen-Conradi syndrome (ORPHA:1270, very frequent)
- KIF15: 21q22.11q22.12 microdeletion syndrome (ORPHA:261323, frequent)
- NDE1: Lissencephaly syndrome, Norman-Roberts type (ORPHA:89844, frequent)
- POLRMT: combined oxidative phosphorylation deficiency 55 (OMIM:619743, 1/8)
- MTR: methylcobalamin deficiency type cblG (OMIM:250940, 2/3)
- GFM2: Combined oxidative phosphorylation defect type 39 (ORPHA:565624, frequent)
- MDGA2 (MAM domain containing glycosylphosphatidylinositol anchor 2): developmental and epileptic encephalopathy 122 (OMIM:621608, 8/8)
- PIGU: glycosylphosphatidylinositol biosynthesis defect 21 (OMIM:618590, 1/5)
- PEX3 (peroxisomal biogenesis factor 3): Neonatal adrenoleukodystrophy (ORPHA:44, very frequent); peroxisome biogenesis disorder 10A (Zellweger) (OMIM:614882)
- DHRS3: craniosynostosis-scoliosis syndrome (OMIM:621499, 1/8)
- DYRK1A (dual specificity tyrosine phosphorylation regulated kinase 1A): DYRK1A-related intellectual disability syndrome (OMIM:614104, 8/8)
- SLC25A46: pontocerebellar hypoplasia, type 1E (OMIM:619303, 4/4)
- SNX14: Intellectual disability-coarse face-macrocephaly-cerebellar hypotrophy syndrome (ORPHA:397709, very frequent)
- SEMA5A: Monosomy 5p syndrome (ORPHA:281, very frequent)
- DNM1: developmental and epileptic encephalopathy, 31B (OMIM:620352, 2/2)
- DEGS1 (delta 4-desaturase, sphingolipid 1): leukodystrophy, hypomyelinating, 18 (OMIM:618404)
- MT-ND3: Mitochondrial DNA-associated Leigh syndrome (ORPHA:255210, frequent)
- TRIM8: focal segmental glomerulosclerosis and neurodevelopmental syndrome (OMIM:619428, 1/1)
- CTNND2: Monosomy 5p syndrome (ORPHA:281, very frequent)
- DPYSL5 (dihydropyrimidinase like 5): Ritscher-Schinzel syndrome 4 (OMIM:619435, 8/8)
- NDUFA8: mitochondrial complex I deficiency, nuclear type 37 (OMIM:619272, 1/1)
- POMGNT1: muscular dystrophy-dystroglycanopathy (congenital with brain and eye anomalies), type A3 (OMIM:253280)
- GLUL: congenital brain dysgenesis due to glutamine synthetase deficiency (OMIM:610015, 1/1)
- MT-ND6: Mitochondrial DNA-associated Leigh syndrome (ORPHA:255210, frequent)
- MAP2K1: cardiofaciocutaneous syndrome 1 (OMIM:115150, 1/1)
- KDM2B: neurodevelopmental disorder with congenital cardiac defects and variable renal and ocular abnormalities (OMIM:621474, 1/4)
- PRIM1: primordial dwarfism-immunodeficiency-lipodystrophy syndrome (OMIM:620005, 4/5)
- DPM1: congenital disorder of glycosylation type 1E (OMIM:608799)
- YWHAZ: Popov-Chang syndrome (OMIM:618428, 1/1)
- EXTL3: Skeletal dysplasia-T-cell immunodeficiency-developmental delay syndrome (ORPHA:508533, occasional)
- WDR26: Intellectual disability-seizures-abnormal gait-facial dysmorphism syndrome (ORPHA:513456, frequent)
- MEIS2: cardiac malformation, cleft lip/palate, microcephaly, and digital anomalies (OMIM:600987, 1/1)
- UNC80: hypotonia, infantile, with psychomotor retardation and characteristic facies 2 (OMIM:616801)
- PIGN: Fryns syndrome (ORPHA:2059, very frequent); Multiple congenital anomalies-hypotonia-seizures syndrome (ORPHA:280633, very frequent)
- SUPT7L: FISCHER-ZIRNSAK PROGEROID SYNDROME (OMIM:621130, 1/1)
- CYB5A: Autosomal recessive methemoglobinemia (ORPHA:621, occasional)
- AP3D1: Hermansky-Pudlak syndrome 10 (OMIM:617050, 1/1)
- KMT2B: intellectual developmental disorder, autosomal dominant 68 (OMIM:619934, 1/1)
- PURA: PURA-related severe neonatal hypotonia-seizures-encephalopathy syndrome due to a point mutation (ORPHA:438216, frequent)
- PEX19: Neonatal adrenoleukodystrophy (ORPHA:44, very frequent)
- MN1: CEBALID syndrome (OMIM:618774, 3/3)
- PHACTR1: developmental and epileptic encephalopathy, 70 (OMIM:618298, 1/1)
- SLC30A9: psychomotor regression-oculomotor apraxia-movement disorder-nephropathy syndrome (OMIM:617595, 1/1)
- RNASET2: cystic leukoencephalopathy without megalencephaly (OMIM:612951, occasional)
- TRAPPC12: Early-onset progressive encephalopathy-hearing loss-pons hypoplasia-brain atrophy syndrome (ORPHA:500144, frequent); early-onset progressive encephalopathy-hearing loss-pons hypoplasia-brain atrophy syndrome (OMIM:617669, 3/3)
- CDKL5: Atypical Rett syndrome (ORPHA:3095, frequent); CDKL5-deficiency disorder (ORPHA:505652, frequent)
- ERCC2: COFS syndrome (ORPHA:1466, very frequent)
- LHX4: Combined pituitary hormone deficiencies, genetic forms (ORPHA:95494, very rare)
- DAG1: Muscle-eye-brain disease with bilateral multicystic leucodystrophy (ORPHA:370997, frequent)
- BUB1B: mosaic variegated aneuploidy syndrome 1 (OMIM:257300)
- ENPP1: Generalized arterial calcification of infancy (ORPHA:51608, very rare)
- DALRD3: developmental and epileptic encephalopathy, 86 (OMIM:618910, 2/2)
- RALGAPA1: neurodevelopmental disorder with hypotonia, neonatal respiratory insufficiency, and thermodysregulation (OMIM:618797, 4/4)
- PRMT7: short stature-brachydactyly-obesity-global developmental delay syndrome (OMIM:617157, 1/1)
- NIN: Seckel syndrome 7 (OMIM:614851, 2/2)
- DYM: Dyggve-Melchior-Clausen disease (OMIM:223800)
- EXOC3L2: brain malformation renal syndrome (OMIM:620943, 1/1)
- ABCC6: Generalized arterial calcification of infancy (ORPHA:51608, very rare)
- GLYCTK: D-glyceric aciduria (ORPHA:941, occasional)
- SATB2: SATB2-associated syndrome due to a chromosomal rearrangement (ORPHA:251028, frequent)
- FBXL4 (F-box and leucine rich repeat protein 4): mitochondrial DNA depletion syndrome 13 (OMIM:615471)
- SCN2A: developmental and epileptic encephalopathy, 11 (OMIM:613721, 1/1)
- DENND5A: developmental and epileptic encephalopathy, 49 (OMIM:617281, 3/3)
- SLC9A6: Christianson syndrome (ORPHA:85278, very frequent)
- VPS51: pontocerebellar hypoplasia, type 13 (OMIM:618606, 3/3)
- FZR1: developmental and epileptic encephalopathy 109 (OMIM:620145, 1/1)
- TSEN54: pontocerebellar hypoplasia type 2A (OMIM:277470); pontocerebellar hypoplasia type 4 (OMIM:225753); Pontocerebellar hypoplasia type 2 (ORPHA:2524, very frequent)
- ARX: X-linked lissencephaly with abnormal genitalia (OMIM:300215); developmental and epileptic encephalopathy, 1 (OMIM:308350, 2/2); Corpus callosum agenesis-abnormal genitalia syndrome (ORPHA:2508, very frequent)
- VPS4A: cerebellar hypoplasia-intellectual disability-congenital microcephaly-dystonia-anemia-growth retardation syndrome (OMIM:619273, 6/6)
- TELO2: TELO2-related intellectual disability-neurodevelopmental disorder (ORPHA:488642, very frequent)
- ALG2: ALG2-CDG (ORPHA:79326, frequent); congenital disorder of glycosylation, type Ii (OMIM:607906, 4/4)
- DOT1L: Nil-Deshwar neurodevelopmental syndrome (OMIM:621265, 5/6)
- TAF8: neurodevelopmental disorder with severe motor impairment, absent language, cerebral hypomyelination, and brain atrophy (OMIM:619972, 1/1)
- TANGO2: Recurrent metabolic encephalomyopathic crises-rhabdomyolysis-cardiac arrhythmia-intellectual disability syndrome (ORPHA:480864, occasional)
- NTNG1: Atypical Rett syndrome (ORPHA:3095, frequent)
- KATNB1: Lissencephaly syndrome, Norman-Roberts type (ORPHA:89844, frequent)
- TMEM63B: developmental and epileptic encephalopathy 118 (OMIM:621250, 1/1)
- KRAS: cardiofaciocutaneous syndrome 1 (OMIM:115150, 1/1)
- GABRG2: developmental and epileptic encephalopathy, 74 (OMIM:618396, 8/8)
- GEMIN4: neurodevelopmental disorder with microcephaly, cataracts, and renal abnormalities (OMIM:617913, 3/3)
- NAA10: Ogden syndrome (OMIM:300855, 1/8)
- GLI2: Combined pituitary hormone deficiencies, genetic forms (ORPHA:95494, very rare); postaxial polydactyly-anterior pituitary anomalies-facial dysmorphism syndrome (OMIM:615849, 2/2)
- PEX1: Neonatal adrenoleukodystrophy (ORPHA:44, very frequent)
- UGDH: developmental and epileptic encephalopathy, 84 (OMIM:618792)
- CHKA: neurodevelopmental disorder with microcephaly, movement abnormalities, and seizures (OMIM:620023, 6/6)
- PIGW (phosphatidylinositol glycan anchor biosynthesis class W): hyperphosphatasia with intellectual disability syndrome 5 (OMIM:616025, 1/1)
- PEX6: Neonatal adrenoleukodystrophy (ORPHA:44, very frequent)
- RELN (reelin): Lissencephaly syndrome, Norman-Roberts type (ORPHA:89844, frequent)
- MT-ND4: Mitochondrial DNA-associated Leigh syndrome (ORPHA:255210, frequent)
- FOXA2: Combined pituitary hormone deficiencies, genetic forms (ORPHA:95494, very rare)
- TRA2B: Ramond-Elliott neurodevelopmental syndrome (OMIM:621421, 7/7)
- COPB2: microcephaly 19, primary, autosomal recessive (OMIM:617800, 2/2)
- SUCLA2: mitochondrial DNA depletion syndrome, encephalomyopathic form with methylmalonic aciduria (OMIM:612073, 2/2)
- ACTL6B: developmental and epileptic encephalopathy, 76 (OMIM:618468); intellectual developmental disorder with severe speech and ambulation defects (OMIM:618470, 10/10)
- SPTBN4 (spectrin beta, non-erythrocytic 4): neurodevelopmental disorder with hypotonia, neuropathy, and deafness (OMIM:617519, 1/1)
- ALG12: ALG12-CDG (ORPHA:79324, occasional)
- TBR1: Developmental delay-language impairment-dopa responsive dystonia-parkinsonism syndrome due to 2q24 microdeletion (ORPHA:1617, very frequent)
- PEX26: Neonatal adrenoleukodystrophy (ORPHA:44, very frequent)
- TMTC3: Cobblestone lissencephaly without muscular or ocular involvement (ORPHA:352682, frequent)
- JKAMP: neurodevelopmental disorder with seizures and impaired intellectual and language development (OMIM:621533, 2/2)
- C18orf32 (chromosome 18 open reading frame 32): glycosylphosphatidylinositol biosynthesis defect 25 (OMIM:619985, 1/1)
- GAMT: Guanidinoacetate methyltransferase deficiency (ORPHA:382, frequent); guanidinoacetate methyltransferase deficiency (OMIM:612736, 7/7)
- DHRSX: congenital disorder of glycosylation, type 1DD (OMIM:301133, 4/4)
- RPS6KA3 (ribosomal protein S6 kinase A3): Coffin-Lowry syndrome (ORPHA:192, very frequent)
- ADNP: Helsmoortel-Van der Aa syndrome (ORPHA:404448, frequent)
- INTS1: neurodevelopmental disorder with cataracts, poor growth, and dysmorphic facies (OMIM:618571, 3/3)
- CYB5R3: Autosomal recessive methemoglobinemia (ORPHA:621, occasional)
- CASK: X-linked intellectual disability, Najm type (ORPHA:163937, very frequent)
- ADSL: adenylosuccinate lyase deficiency (OMIM:103050); Adenylosuccinate lyase deficiency (ORPHA:46, very frequent)
- MT-TW: Mitochondrial DNA-associated Leigh syndrome (ORPHA:255210, frequent)
- POU1F1: Combined pituitary hormone deficiencies, genetic forms (ORPHA:95494, very rare)
- JAG1: Alagille syndrome due to a JAG1 point mutation (OMIM:118450, 1/1)
- PEX13: Neonatal adrenoleukodystrophy (ORPHA:44, very frequent)
- ZPR1: growth restriction, hypoplastic kidneys, alopecia, and distinctive facies (OMIM:619321, 4/4)
- DEPDC5: developmental and epileptic encephalopathy 111 (OMIM:620504, 7/7)
- PEX2: Neonatal adrenoleukodystrophy (ORPHA:44, very frequent)
- PEX12: Neonatal adrenoleukodystrophy (ORPHA:44, very frequent)
- MAB21L1: Cerebello-oculo-facio-genital syndrome (ORPHA:495875, frequent)
- SYT1: Infantile hypotonia-oculomotor anomalies-hyperkinetic movements-developmental delay syndrome (ORPHA:522077, very frequent)
- ELFN1: Dursun-Ozgul neurodevelopmental syndrome (OMIM:621344, 6/6)
- ADAR: Aicardi-Goutieres syndrome 6 (OMIM:615010, 14/14)
- DOCK6: Adams-Oliver syndrome 2 (OMIM:614219, 1/2)
- INTS11: neurodevelopmental disorder with motor and language delay, ocular defects, and brain abnormalities (OMIM:620428, 15/15)
- MED25: Basel-Vanagaite-Smirin-Yosef syndrome (ORPHA:464738, very frequent)
- MT-TK: Mitochondrial DNA-associated Leigh syndrome (ORPHA:255210, frequent)
- SLC16A2: Allan-Herndon-Dudley syndrome (OMIM:300523)
- PPP2R5C: Houge-Janssens syndrome 4 (OMIM:621185, 9/14)
- GNPTAB: mucolipidosis type II (OMIM:252500)
- PSMC3: deafness, cataract, impaired intellectual development, and polyneuropathy (OMIM:619354, 2/3)
- GRIN1 (glutamate ionotropic receptor NMDA type subunit 1): Bilateral generalized polymicrogyria (ORPHA:208447, occasional); developmental and epileptic encephalopathy 101 (OMIM:619814, 3/3)
- IFT56: biliary, renal, neurologic, and skeletal syndrome (OMIM:619534, 1/1)
- ABAT: Gamma-aminobutyric acid transaminase deficiency (ORPHA:2066, very frequent)
- MOCS3: Molybdenum cofactor deficiency, type B2 (OMIM:621373, 1/1)
- DEAF1: Intellectual disability-epilepsy-extrapyramidal syndrome (ORPHA:468620, very frequent)
- LGI1: developmental and epileptic encephalopathy 121 (OMIM:621475, 1/1)
- KCNJ6: Keppen-Lubinsky syndrome (ORPHA:435628, frequent)
- RTTN: Microcephalic cortical malformations-short stature due to RTTN deficiency (ORPHA:468631, frequent)
- TBL1XR1: Pierpont syndrome (ORPHA:487825, occasional)
- PEX16: peroxisome biogenesis disorder 8A (Zellweger) (OMIM:614876); Neonatal adrenoleukodystrophy (ORPHA:44, very frequent)
- UGP2: developmental and epileptic encephalopathy, 83 (OMIM:618744, 18/18)
- DLK1 (delta like non-canonical Notch ligand 1): Kagami-Ogata syndrome due to paternal uniparental disomy of chromosome 14 (ORPHA:96334, occasional)
- ADK (adenosine kinase): adenosine kinase deficiency (OMIM:614300, 4/6)
- MGAT2: MGAT2-congenital disorder of glycosylation (OMIM:212066, 3/3)
- FTO: lethal polymalformative syndrome, Boissel type (OMIM:612938, 8/8)
- ARNT2: Webb-Dattani syndrome (OMIM:615926, 6/6)
- ASXL3: Bainbridge-Ropers syndrome (OMIM:615485, 4/4)
- PLCB3: spondylometaphyseal dysplasia with corneal dystrophy (OMIM:618961)
- TSEN15: Pontocerebellar hypoplasia type 2 (ORPHA:2524, very frequent)
- SNIP1: psychomotor retardation, epilepsy, and craniofacial dysmorphism (OMIM:614501, 37/37)
- TRAPPC2L: encephalopathy, progressive, early-onset, with episodic rhabdomyolysis (OMIM:618331, 2/2)
- TUBA8: Polymicrogyria with optic nerve hypoplasia (ORPHA:250972, very frequent)
- EXOC2: neurodevelopmental disorder with dysmorphic facies and cerebellar hypoplasia (OMIM:619306, 2/3)
- H4C5: Tessadori-Van Haaften neurodevelopmental syndrome 3 (OMIM:619950, 1/17)
- POMK: muscular dystrophy-dystroglycanopathy (congenital with brain and eye anomalies), type a, 12 (OMIM:615249, 1/1)
- VPS53 (VPS53 subunit of GARP complex): pontocerebellar hypoplasia type 2E (OMIM:615851, 2/2)
- TUBB2A: complex cortical dysplasia with other brain malformations 5 (OMIM:615763, 2/2)
- MT-TL1: Mitochondrial DNA-associated Leigh syndrome (ORPHA:255210, frequent)
- SMC1A: developmental and epileptic encephalopathy, 85, with or without midline brain defects (OMIM:301044, 1/1); Atypical Rett syndrome (ORPHA:3095, frequent)
- ASNS: congenital microcephaly - severe encephalopathy - progressive cerebral atrophy syndrome (OMIM:615574, 9/9)
- FOXP2 (forkhead box P2): 7q31 microdeletion syndrome (ORPHA:251061, occasional)
- CRNKL1: progressive microcephaly with simplified gyral pattern and cerebellar hypoplasia (OMIM:621436, 8/8)
- MT-ATP6: Mitochondrial DNA-associated Leigh syndrome (ORPHA:255210, frequent)
- MTRR: Methylcobalamin deficiency type cblE (ORPHA:2169, frequent)
- PEX5: Neonatal adrenoleukodystrophy (ORPHA:44, very frequent)
- GABBR2: Atypical Rett syndrome (ORPHA:3095, frequent)
- ESAM: neurodevelopmental disorder with intracranial hemorrhage, seizures, and spasticity (OMIM:620371, 9/9)
- LAMB1: Cobblestone lissencephaly without muscular or ocular involvement (ORPHA:352682, frequent); cobblestone lissencephaly without muscular or ocular involvement (OMIM:615191)
- CACNA1I: neurodevelopmental disorder with speech impairment and with or without seizures (OMIM:620114, 3/6)
- GABRA2: developmental and epileptic encephalopathy, 78 (OMIM:618557, 1/1)
- ECHS1: mitochondrial short-chain Enoyl-Coa hydratase 1 deficiency (OMIM:616277, 1/2)
- SLC25A19: Amish lethal microcephaly (ORPHA:99742, very frequent)
- DYNC1I2: neurodevelopmental disorder with microcephaly and structural brain anomalies (OMIM:618492)
- PYCR2: PYCR2-related microcephaly-progressive leukoencephalopathy (ORPHA:481152, very frequent)
- TM2D3: neurocardiorenal malformation syndrome (OMIM:621379, 4/4)
- MT-TT: Lethal infantile mitochondrial myopathy (ORPHA:254857, frequent)
- PROP1: Combined pituitary hormone deficiencies, genetic forms (ORPHA:95494, very rare)
- PEX11B: Neonatal adrenoleukodystrophy (ORPHA:44, very frequent)
- ERCC1: COFS syndrome (ORPHA:1466, very frequent)
- RTL1: Kagami-Ogata syndrome due to paternal uniparental disomy of chromosome 14 (ORPHA:96334, occasional)
- FUT8 (fucosyltransferase 8): congenital disorder of glycosylation with defective fucosylation 1 (OMIM:618005, 3/3)
- CLTCL1: Congenital insensitivity to pain with severe intellectual disability (ORPHA:453510, frequent)
- NKX6-2: spastic ataxia 8, autosomal recessive, with hypomyelinating leukodystrophy (OMIM:617560, 2/7)
- FGFR3: Severe achondroplasia-developmental delay-acanthosis nigricans syndrome (ORPHA:85165, very frequent)
- INSR: Donohue syndrome (ORPHA:508, frequent)
- EXOC8: neurodevelopmental disorder with microcephaly, seizures, and brain atrophy (OMIM:619076, 3/3)
- BAIAP2: developmental and epileptic encephalopathy 120 (OMIM:621468, 1/1)
- TSEN34: Pontocerebellar hypoplasia type 2 (ORPHA:2524, very frequent)
- DPYD: Dihydropyrimidine dehydrogenase deficiency (ORPHA:1675, occasional)
- RBL2 (RB transcriptional corepressor like 2): Brunet-Wagner neurodevelopmental syndrome (OMIM:619690, 2/2)
- STRADA: Polyhydramnios-megalencephaly-symptomatic epilepsy syndrome (ORPHA:500533, occasional)
- VPS11: leukodystrophy, hypomyelinating, 12 (OMIM:616683)
- GPHN: sulfite oxidase deficiency due to molybdenum cofactor deficiency type C (OMIM:615501, 3/3)
- PHGDH: 3-phosphoglycerate dehydrogenase deficiency, infantile/juvenile form (ORPHA:79351, frequent)
- ALG1: ALG1-CDG (ORPHA:79327, frequent)
- MAPKAPK5: neurocardiofaciodigital syndrome (OMIM:619869, 3/3)
- NTRK2: obesity, hyperphagia, and developmental delay (OMIM:613886, 1/1)
- EIF2S3: MEHMO syndrome (ORPHA:85282, very frequent)
- PIGG: Early-onset epilepsy-intellectual disability-brain anomalies syndrome (ORPHA:488635, very frequent)
- LSM11: Aicardi-Goutieres syndrome 8 (OMIM:619486, 2/2)
- RNU5B-1: neurodevelopmental disorder with seizures and joint laxity (OMIM:621302, 6/10)
- CCDC47: trichohepatoneurodevelopmental syndrome (OMIM:618268, 4/4)
- ATPAF2: mitochondrial complex V (ATP synthase) deficiency, nuclear type 1 (OMIM:604273, 1/1)
- ACO2: infantile cerebellar-retinal degeneration (OMIM:614559, 8/8)
- MT-TV: Mitochondrial DNA-associated Leigh syndrome (ORPHA:255210, frequent)
- SLC33A1 (solute carrier family 33 member 1): Huppke-Brendel syndrome (OMIM:614482, 5/5)
- MADD: deeah syndrome (OMIM:619004, 14/14); neurodevelopmental disorder with dysmorphic facies, impaired speech, and hypotonia (OMIM:619005, 5/9)
- MED16: Guillouet-Gordon syndrome (OMIM:621220, 2/2)
- RAB3GAP2: Martsolf syndrome 1 (OMIM:212720, 1/1); Warburg micro syndrome 2 (OMIM:614225)
- GRM7: neurodevelopmental disorder with seizures, hypotonia, and brain imaging abnormalities (OMIM:618922, 11/11)
- RNF2: Luo-Schoch-Yamamoto syndrome (OMIM:619460, 2/2)
- KCNC2: developmental and epileptic encephalopathy 103 (OMIM:619913, 1/1)
- RNU4-2: neurodevelopmental disorder with hypotonia, brain anomalies, distinctive facies, and absent language (OMIM:620851, 35/45)
- ACOX1: peroxisomal acyl-CoA oxidase deficiency (OMIM:264470)
- VPS50: neurodevelopmental disorder with microcephaly, seizures, and neonatal cholestasis (OMIM:619685, 2/2)
- YY1: Gabriele-de Vries syndrome (ORPHA:506358, occasional)
- BRAF: cardiofaciocutaneous syndrome 1 (OMIM:115150, 1/1)
- MT-ND2: Mitochondrial DNA-associated Leigh syndrome (ORPHA:255210, frequent)
- TXN2: Combined oxidative phosphorylation defect type 29 (ORPHA:478029, very frequent); combined oxidative phosphorylation deficiency 29 (OMIM:616811)
- PGBD5: neurodevelopmental disorder with seizures, hypotonia, and variable spasticity (OMIM:621482, 10/10)
- STAMBP: microcephaly-capillary malformation syndrome (OMIM:614261)
- TBCK: TBCK-related encephalopathy-severe hypotonia-craniofacial dysmorphism syndrome (ORPHA:488632, frequent)
- PSMD12: Stankiewicz-Isidor syndrome (OMIM:617516, 1/1)
- MT-ND1: Mitochondrial DNA-associated Leigh syndrome (ORPHA:255210, frequent)
- KARS1 (lysyl-tRNA synthetase 1): leukoencephalopathy, progressive, infantile-onset, with or without deafness (OMIM:619147, 7/7)
- LRRC7: autosomal dominant intellectual developmental disorder 77 (OMIM:621415, 4/4)
- ERCC6: COFS syndrome (ORPHA:1466, very frequent)
- MRAP: glucocorticoid deficiency 2 (OMIM:607398, 1/1)
- HESX1: Combined pituitary hormone deficiencies, genetic forms (ORPHA:95494, very rare)
- SEL1L: neurodevelopmental disorder with hypotonia, poor growth, dysmorphic facies, and agammaglobulinemia (OMIM:621068, 2/2)
- OTX2: Combined pituitary hormone deficiencies, genetic forms (ORPHA:95494, very rare)
- FGF13: developmental and epileptic encephalopathy, 90 (OMIM:301058, 5/7)
- RNASEH2A: Aicardi-Goutieres syndrome 4 (OMIM:610333)
- KDM5B (lysine demethylase 5B): intellectual developmental disorder, autosomal recessive 65 (OMIM:618109, 1/3)
- NR4A2: Developmental delay-language impairment-dopa responsive dystonia-parkinsonism syndrome due to 2q24 microdeletion (ORPHA:1617, very frequent)
- SEPSECS: Pontocerebellar hypoplasia type 2 (ORPHA:2524, very frequent)
- CCT3: neurodevelopmental disorder with speech or visual impairment and brain hypomyelination (OMIM:621034, 1/1)
- EIF4A2: neurodevelopmental disorder with hypotonia and speech delay, with or without seizures (OMIM:620455, 3/3)
- MECP2: Proximal Xq28 duplication syndrome (ORPHA:1762, very frequent); Atypical Rett syndrome (ORPHA:3095, frequent); intellectual developmental disorder, X-linked, syndromic, Lubs type (OMIM:300260, 1/1); 1 more
- UGGT1 (UDP-glucose glycoprotein glucosyltransferase 1): Congenital disorder of glycosylation, type IICC (OMIM:621381, 9/9)
- RNU2-2: developmental and epileptic encephalopathy 119 (OMIM:621304, 4/4)
- TUBB3: Cortical dysgenesis with pontocerebellar hypoplasia due to TUBB3 mutation (ORPHA:300570, frequent)
- PEX14: Neonatal adrenoleukodystrophy (ORPHA:44, very frequent)
- CTNNA2 (catenin alpha 2): cortical dysplasia, complex, with other brain malformations 9 (OMIM:618174, 7/7)
- GSX2: diencephalic-mesencephalic junction dysplasia syndrome 2 (OMIM:618646, 2/2)
- MT-ND5: Mitochondrial DNA-associated Leigh syndrome (ORPHA:255210, frequent)
- ZNF335: microcephalic primordial dwarfism due to ZNF335 deficiency (OMIM:615095, 1/1)
- MEG3: Kagami-Ogata syndrome due to paternal uniparental disomy of chromosome 14 (ORPHA:96334, occasional)
- ERCC5: COFS syndrome (ORPHA:1466, very frequent)
- ATXN7L3: Harel-Tora neurodevelopmental syndrome (OMIM:621377, 1/1)
- PIGS (phosphatidylinositol glycan anchor biosynthesis class S): glycosylphosphatidylinositol biosynthesis defect 18 (OMIM:618143, 6/6)
- TSEN2: Pontocerebellar hypoplasia type 2 (ORPHA:2524, very frequent)
- MPDU1: MPDU1-congenital disorder of glycosylation (OMIM:609180, 3/3)
- GTPBP1: neurodevelopmental disorder with characteristic facial and ectodermal features and tetraparesis 1 (OMIM:620888, 1/3)
- PRORP: combined oxidative phosphorylation deficiency 54 (OMIM:619737, 1/8)
- GTPBP2: Jaberi-Elahi syndrome (OMIM:617988, 9/14)
- KCNK3: developmental delay with sleep apnea (OMIM:621402, 2/8)
- FIG4: Yunis-Varon syndrome (OMIM:216340, 1/1)
- COG8: COG8-CDG (ORPHA:95428, frequent)
- NEXMIF: X-linked intellectual disability, Cantagrel type (ORPHA:85277, very frequent)
- STXBP1: developmental and epileptic encephalopathy, 4 (OMIM:612164)
- KCNH1: Temple-Baraitser syndrome (ORPHA:420561, frequent)
- CHASERR: neurodevelopmental disorder with dysmorphic facies, absent speech and ambulation, and brain abnormalities (OMIM:621012, 3/3)
- GRM1: autosomal recessive spinocerebellar ataxia 13 (OMIM:614831, 1/1)
- VPS35L: Ritscher-Schinzel syndrome 3 (OMIM:619135, 1/1)

Identifier: HP:0011344
Synonyms: Global developmental delay, severe
Parent terms: is a Global developmental delay
